GO term: protein-containing complex assembly
Species: Saccharomyces cerevisiae S288C
Database: Gene Ontology annotations
Description: The aggregation, arrangement and bonding together of a set of macromolecules to form a protein-containing complex.
Identifier: GO:0065003
Synonyms: cellular protein complex assembly
Parent terms: is a cellular component assembly; is a protein-containing complex organization
Child terms with annotated genes: septin ring assembly (18); exocyst assembly (4); SRP-dependent cotranslational protein targeting to membrane, signal sequence recognition (9); tubulin complex assembly (11); cytochrome complex assembly (49); protein-RNA complex assembly (196); mitochondrial respiratory chain complex assembly (67); respiratory chain complex II assembly (5); SNARE complex assembly (5); proteasome assembly (32); pore complex assembly (8); COPII vesicle coat assembly (6); clathrin coat assembly (5); chaperone-mediated protein complex assembly (12); protein polymerization (22); protein complex oligomerization (9); kinetochore assembly (21); protein-DNA complex assembly (124); protein-lipid complex assembly (2); proton-transporting two-sector ATPase complex assembly (22); mitochondrial outer membrane translocase complex assembly (11); DNA repair complex assembly (12); eukaryotic translation initiation factor 4F complex assembly (1); anaphase-promoting complex assembly (1); ESCRT complex assembly (1); eukaryotic translation initiation factor 2 complex assembly (1); RNA polymerase I assembly (2); RNA polymerase II core complex assembly (2); RNA polymerase III assembly (3)
Aspect: biological process
Further genes annotated only to more specific terms: 551
Evidence codes: IDA direct assay; IEA electronic annotation; IGI genetic interaction; IMP mutant phenotype; IPI physical interaction

Genes annotated directly (33):
- TRS33 (Trs33p): involved in, IGI with TRS130 (has output TRAPPII protein complex) PMID:19843283
- SKI8 (SKI complex subunit WD repeat protein SKI8): involved in, IMP PMID:14992724
- SAM50 (SAM complex subunit SAM50): involved in, IMP (has output mitochondrial outer membrane translocase complex) PMID:14570913; IMP (has output mitochondrial outer membrane translocase complex) PMID:14685243
- SGT1 (co-chaperone SGT1): involved in, IDA (has output CBF3 complex) PMID:15090617
- ATP18 (F1F0 ATP synthase subunit i): involved in, IMP (has output proton-transporting ATP synthase complex) PMID:20219971
- MIC12 (Mic12p): involved in, IMP (has output MICOS complex) PMID:26968360
- ATG34 (Atg34p): involved in, IMP PMID:20639194
- PRP22 (DEAH-box ATP-dependent RNA helicase PRP22): involved in, IEA
- CLC1 (clathrin light chain CLC1): involved in, IMP (has input CHC1; has output clathrin coat) PMID:27062026
- AFG3 (AAA family ATPase AFG3): involved in, IDA PMID:8681382; IMP PMID:8681382; IEA
- PKP1 (protein kinase PKP1): involved in, IMP (has input pyruvate dehydrogenase complex) PMID:16643908
- VPH1 (H(+)-transporting V0 sector ATPase subunit a): involved in, IMP (has output vacuolar proton-transporting V-type ATPase complex) PMID:1385813; IMP (has output vacuolar proton-transporting V-type ATPase complex) PMID:8798414
- VMA9 (H(+)-transporting V0 sector ATPase subunit e): involved in, IMP (has output vacuolar proton-transporting V-type ATPase, V0 domain) PMID:16569636; IPI with VMA21 (has output vacuolar proton-transporting V-type ATPase, V0 domain) PMID:16569636
- TRS20 (TRAPP subunit TRS20): involved in, IMP (has input TRAPPII protein complex) PMID:23465091
- ATP19 (F1F0 ATP synthase subunit k): involved in, IMP (occurs in mitochondrion; has output proton-transporting ATP synthase complex) PMID:20219971
- PPM1 (leucine carboxy methyltransferase): involved in, IMP PMID:11060018
- VOA1 (Voa1p): involved in, IMP (has output vacuolar proton-transporting V-type ATPase, V0 domain) PMID:18799613
- SPT7 (SAGA histone acetyltransferase complex subunit SPT7): involved in, IMP (has output SAGA complex) PMID:12101232; IMP (has output SAGA complex) PMID:9858534
- SKP1 (SCF ubiquitin ligase subunit SKP1): involved in, IDA (has output CBF3 complex) PMID:15090617
- ATP20 (F1F0 ATP synthase subunit g): involved in, IMP (occurs in mitochondrion; has output proton-transporting ATP synthase complex) PMID:16551625; IMP (occurs in mitochondrion; has output proton-transporting ATP synthase complex) PMID:17761666; IMP (occurs in mitochondrion; has output proton-transporting ATP synthase complex) PMID:20219971
- TIM11 (F1F0 ATP synthase subunit e): involved in, IMP (has output proton-transporting ATP synthase complex) PMID:16551625; IMP (has output proton-transporting ATP synthase complex) PMID:20219971
- TRS65 (Trs65p): involved in, IGI with TRS120 (has output TRAPPII protein complex) PMID:17475775; IGI with TRS130 (has output TRAPPII protein complex) PMID:17475775
- ATP4 (F1F0 ATP synthase subunit 4): involved in, IMP (occurs in mitochondrion; has output proton-transporting ATP synthase complex) PMID:18293929
- TCA17 (Tca17p): involved in, IMP (has output TRAPPII protein complex) PMID:21453443
- YTA12 (m-AAA protease subunit YTA12): involved in, IDA PMID:8681382; IMP PMID:8681382; IEA
- YBP1 (Ybp1p): involved in, IDA (has input YBP1; has input HYR1; has input YAP1) PMID:28628095
- AIM32 (Aim32p): acts upstream of or within, IMP (has output SGD:S000217949; has output SGD:S000218150; has output SGD:S000299194) PMID:34461091
- TOM6 (Tom6p): acts upstream of or within, IMP PMID:25378463
- EAF1 (Eaf1p): involved in, IMP PMID:18212047
- SPC110 (Spc110p): involved in, IDA (has input gamma-tubulin small complex; has output gamma-tubulin ring complex) PMID:20631709; IDA (has input gamma-tubulin small complex; has output gamma-tubulin ring complex) PMID:24842996; IMP (has input gamma-tubulin small complex; has output gamma-tubulin ring complex) PMID:24842996; IDA (has input gamma-tubulin small complex; has output gamma-tubulin ring complex) PMID:27226487
- SGF73 (deubiquitination module subunit SGF73): involved in, IMP (has output SAGA complex) PMID:19226466; IMP (has output SLIK (SAGA-like) complex) PMID:19226466
- ATP11 (Atp11p): involved in, IEA
- COX11 (Cox11p): involved in, IMP (occurs in mitochondrion; has output respiratory chain complex IV) PMID:2167832

Complexes and other annotated entities (1):
- m-AAA protease complex: involved in, IDA PMID:8681382
